BMS-986142
Homo sapiens, Probes & Drugs

Targets (15):
- BLK (BLK proto-oncogene, Src family tyrosine kinase): biochemical pActivity 7.64
- BMX (BMX non-receptor tyrosine kinase): biochemical pActivity 7.5
- BTK (Bruton tyrosine kinase): inhibitor; biochemical pActivity 9.3; cellular pActivity 8.23; drug target
- CD69 (CD69 molecule): biochemical pActivity 5.89
- CYP2C19 (cytochrome P450 family 2 subfamily C member 19): biochemical pActivity 4.49
- CYP2C8 (cytochrome P450 family 2 subfamily C member 8): biochemical pActivity 5.58
- CYP2C9 (cytochrome P450 family 2 subfamily C member 9): biochemical pActivity 4.77
- CYP3A4 (cytochrome P450 family 3 subfamily A member 4): biochemical pActivity 5.07
- ITK (IL2 inducible T cell kinase): biochemical pActivity 7.82; cellular pActivity 6.39
- JAK2 (Janus kinase 2): biochemical pActivity 4.5
- KCNH2 (potassium voltage-gated channel subfamily H member 2): biochemical pActivity 5.26
- LCK (LCK proto-oncogene, Src family tyrosine kinase): biochemical pActivity 7.15; cellular pActivity 5.42
- SRC (SRC proto-oncogene, non-receptor tyrosine kinase): biochemical pActivity 5.96
- TEC (tec protein tyrosine kinase): biochemical pActivity 8.0
- TXK (TXK tyrosine kinase): biochemical pActivity 7.55
